negative regulation of norepinephrine secretion
Gallus gallus, Gene Ontology annotations

Any process that decreases the frequency, rate or extent of the regulated release of norepinephrine.

Identifier: GO:0010700
Parent terms: is a regulation of norepinephrine secretion; is a negative regulation of catecholamine secretion
Regulates: negatively regulates norepinephrine secretion
Aspect: biological process
Evidence codes: IEA electronic annotation

Genes annotated directly (1):
- ADRA2A (adrenoceptor alpha 2A): involved in, IEA
